# LINC01003

Organism: Homo sapiens
Source: Enrichr library lncHUB lncRNA Co-Expression
Set type: genes whose expression correlates most with the named gene across public RNA-seq samples
Resource: https://amp.pharm.mssm.edu/lnchub/

Genes (100):
ACYP2, ALKBH4, ARIH2OS, ATAT1, ATP6V0E2, BAALC, BBS2, BRD3OS, C11orf71, CACNG7, CASTOR3P, CDK5, CDKL3, CERS1, CNBD2, COA5, COXFA4, CRMP1, CSPG5, DCAKD, DCTN3, DHPS, DPP6, DUSP28, EID2B,
ENOPH1, FAM181B, FAM218A, FIS1, FMC1, FOXG1, GABARAPL2, GCSH, GDF1, GPR173, GRIK5, HEPACAM, HEPN1, HSD11B1L, KCNIP1, LRRC4B, MAGI2, MAPK8IP1, METRN, MIR9-1HG, MRPS14, MRPS33, NDUFB2, NIM1K, PCDHGA1,
PCDHGA10, PCDHGA11, PCDHGA12, PCDHGA2, PCDHGA3, PCDHGA4, PCDHGA5, PCDHGA6, PCDHGA7, PCDHGA8, PCDHGA9, PCDHGB1, PCDHGB2, PCDHGB3, PCDHGB4, PCDHGB5, PCDHGB6, PCDHGB7, PCDHGC4, PCDHGC5, PDE6D, PEX39, POLR2J, POMGNT2, PSME3IP1,
RAB41, REPIN1, RHEB, SERF1A, SERF1B, SERP2, SHISA4, SMARCD3, SMIM11, SMIM11B, SPIN2B, SRI, TCEA2, THAP10, TMEM128, TMEM42, TRIM9, TSC22D4, TUBB2B, UBE2D4, ZBED11, ZNF425, ZNF775, ZNF853, ZNF862
